Organism: Danio rerio
Source: Alliance of Genome Resources disease annotations
Further genes annotated only to more specific terms: 397
Evidence codes: IEA electronic annotation

Associated genes (19):
- htr1b (5-hydroxytryptamine receptor 1B): implicated via orthology, IEA based on HTR1B (Hsa)
- oxtrb (oxytocin receptor b): implicated via orthology, IEA based on OXTR (Hsa)
- drd4-rs (dopamine receptor D4 related sequence): implicated via orthology, IEA based on DRD4 (Hsa)
- adra2a (adrenoceptor alpha 2A): implicated via orthology, IEA based on ADRA2A (Hsa)
- apold1a (apolipoprotein L domain containing 1a): marker via orthology, IEA based on APOL2 (Hsa)
- calm2b (calmodulin 2b, (phosphorylase kinase, delta)): marker via orthology, IEA based on CALM2 (Hsa)
- oxtra (oxytocin receptor a): implicated via orthology, IEA based on OXTR (Hsa)
- cnr1 (cannabinoid receptor 1): implicated via orthology, IEA based on CNR1 (Hsa)
- nrg1 (neuregulin 1): implicated via orthology, IEA based on NRG1 (Hsa)
- crhbp (corticotropin releasing hormone binding protein): implicated via orthology, IEA based on CRHBP (Hsa)
- sema3b (sema domain, immunoglobulin domain (Ig), short basic domain, secreted, (semaphorin) 3B): marker via orthology, IEA based on SEMA3B (Hsa)
- slc6a4b (solute carrier family 6 member 4b): implicated via orthology, IEA based on SLC6A4 (Hsa)
- apold1b (apolipoprotein L domain containing 1b): marker via orthology, IEA based on APOL2 (Hsa)
- calm2a (calmodulin 2a (phosphorylase kinase, delta)): marker via orthology, IEA based on CALM2 (Hsa)
- htr1aa (5-hydroxytryptamine receptor 1A a): implicated via orthology, IEA based on HTR1A (Hsa)
- drd4b (dopamine receptor D4b): implicated via orthology, IEA based on DRD4 (Hsa)
- htr1ab (5-hydroxytryptamine receptor 1A b): implicated via orthology, IEA based on HTR1A (Hsa)
- slc6a4a (solute carrier family 6 member 4a): implicated via orthology, IEA based on SLC6A4 (Hsa)
- drd4a (dopamine receptor D4a): implicated via orthology, IEA based on DRD4 (Hsa)

Disease: substance abuse
A substance-related disorder that involves a maladaptive pattern of substance use leading to significant impairment in functioning.
Identifier: DOID:302
Synonyms: substance abuses
Parent terms: is a substance-related disorder
Child terms with annotated genes: opioid abuse (32); alcohol use disorder (377); amphetamine abuse (46); cocaine abuse (42); cannabis abuse (15)
